peribacteroid fluid
Homo sapiens, Harmonizome dataset COMPARTMENTS Text-mining Protein Localization Evidence Scores

The soluble material inside the peribacteroid membrane, but outside of the bacteroid, within a bacteroid-containing symbiosome. (Gene Ontology, GO_0043662)

Set type: cellular component
Association: protein-cellular component associations from automated text-mining of biomedical literature
Measurement: association by text-mining

Genes (9):
CHDH ATN1 NMS TSPO XDH GLUL MDH2 MDH1 DNAH8
